Disease: amyotrophic lateral sclerosis type 19
Species: Danio rerio
Database: Alliance of Genome Resources disease annotations
Description: An amyotrophic lateral sclerosis that has material basis in mutation in the ERBB4 gene on chromosome 2.
Identifier: DOID:0060210
Synonyms: ALS19; amyotrophic lateral sclerosis 19
Parent terms: is a amyotrophic lateral sclerosis
Evidence codes: IEA electronic annotation

Associated genes (3):
- si:ch73-383l1.1 (si:ch73-383l1.1): implicated via orthology, IEA based on ERBB4 (Hsa)
- erbb4a (erb-b2 receptor tyrosine kinase 4a): implicated via orthology, IEA based on ERBB4 (Hsa)
- erbb4b (erb-b2 receptor tyrosine kinase 4b): implicated via orthology, IEA based on ERBB4 (Hsa)
